positive regulation of myosin light chain kinase activity (GO:0035505)
Homo sapiens, miEAA, GO Annotations indirect mature

microRNAs (28):
hsa-miR-1-3p, hsa-miR-106a-5p, hsa-miR-1324, hsa-miR-133a-5p, hsa-miR-138-5p, hsa-miR-1910-3p, hsa-miR-200b-3p, hsa-miR-204-5p, hsa-miR-21-5p, hsa-miR-218-5p, hsa-miR-24-3p, hsa-miR-2682-5p, hsa-miR-30b-5p, hsa-miR-3166, hsa-miR-34b-5p, hsa-miR-4299, hsa-miR-4423-3p, hsa-miR-449c-5p, hsa-miR-4728-3p, hsa-miR-6131, hsa-miR-6511a-5p, hsa-miR-6808-5p, hsa-miR-6893-5p, hsa-miR-8062, hsa-miR-8084,
hsa-miR-877-3p, hsa-miR-887-3p, hsa-miR-940
